Compounds and their targets, DGIdb
Organism: Homo sapiens

ZINLIRVIMAB: ERVK-20 (inhibitor; ChEMBL)
PRO-542: ERVK-20 (inhibitor; ChEMBL)
ENFUVIRTIDE: ERVK-20 (inhibitor; ChEMBL)
KD-247: ERVK-20 (inhibitor; ChEMBL)
AD-439: ERVK-20 (inhibitor; ChEMBL)
FOSTEMSAVIR TROMETHAMINE: ERVK-20 (inhibitor; ChEMBL)
ALBUVIRTIDE: ERVK-20 (inhibitor; ChEMBL)
FOSTEMSAVIR: ERVK-20 (inhibitor; ChEMBL)
TEMELIMAB: ERVW-1 (antibody, inhibitor; ChEMBL, GuideToPharmacology)
BICTEGRAVIR: ERVW-4 (inhibitor; ChEMBL)
BICTEGRAVIR SODIUM: ERVW-4 (inhibitor; ChEMBL)
BILR 355: ERVW-4 (inhibitor; ChEMBL)
ATEVIRDINE MESYLATE: ERVW-4 (inhibitor; ChEMBL)
CAPRAVIRINE: ERVW-4 (inhibitor; ChEMBL)
S-1360: ERVW-4 (inhibitor; ChEMBL)
ELVITEGRAVIR: ERVW-4 (inhibitor; ChEMBL)
ABACAVIR SULFATE: ERVW-4 (inhibitor; ChEMBL)
DELAVIRDINE MESYLATE: ERVW-4 (inhibitor; ChEMBL)
AMDOXOVIR: ERVW-4 (inhibitor; ChEMBL)
TELINAVIR: ERVW-4 (inhibitor; ChEMBL)
EMIVIRINE: ERVW-4 (inhibitor; ChEMBL)
TENOFOVIR EXALIDEX: ERVW-4 (inhibitor; ChEMBL)
ROVAFOVIR ETALAFENAMIDE: ERVW-4 (inhibitor; ChEMBL)
RO-0622: ERVW-4 (inhibitor; ChEMBL)
LERSIVIRINE: ERVW-4 (inhibitor; ChEMBL)
ISLATRAVIR: ERVW-4 (inhibitor; ChEMBL)
CABOTEGRAVIR: ERVW-4 (inhibitor; ChEMBL)
TENOFOVIR ALAFENAMIDE FUMARATE: ERVW-4 (inhibitor; ChEMBL)
CENSAVUDINE: ERVW-4 (inhibitor; ChEMBL)
DEXELVUCITABINE: ERVW-4 (inhibitor; ChEMBL)
CABOTEGRAVIR SODIUM: ERVW-4 (inhibitor; ChEMBL)
APRICITABINE: ERVW-4 (inhibitor; ChEMBL)
GSK-364735: ERVW-4 (inhibitor; ChEMBL)
DARUNAVIR ETHANOLATE: ERVW-4 (inhibitor; ChEMBL)
DAPIVIRINE: ERVW-4 (inhibitor; ChEMBL)
BRECANAVIR: ERVW-4 (inhibitor; ChEMBL); ABCB1 (DTC)
INDINAVIR SULFATE: ERVW-4 (inhibitor; ChEMBL); AR (DTC); KDM4A (DTC)
TENOFOVIR ALAFENAMIDE: ERVW-4 (inhibitor; ChEMBL); CYP3A4 (PharmGKB)
FOSAMPRENAVIR: ERVW-4 (inhibitor; ChEMBL); CYP3A4 (PharmGKB)
DARUNAVIR: ERVW-4 (inhibitor; ChEMBL); CYP3A4 (PharmGKB); SLCO3A1 (PharmGKB)
